CSNK1A1L (casein kinase 1 alpha 1 like)
Homo sapiens, KEA3, PhosphoSitePlus 2021 library

Content: substrates from PhosphoSitePlus

Substrates (1):
NFAT5
